microRNA set: Pituitary Adenoma
Species: Homo sapiens
Database: miEAA, HMDD precursor

microRNAs (33):
hsa-mir-23a, hsa-mir-210, hsa-mir-520b, hsa-let-7a-3, hsa-mir-21, hsa-mir-143, hsa-mir-181d, hsa-mir-192, hsa-mir-16-1, hsa-mir-34a, hsa-mir-23b, hsa-mir-10b, hsa-mir-130b, hsa-mir-383, hsa-mir-16-2, hsa-mir-145, hsa-mir-523, hsa-mir-191, hsa-mir-141, hsa-mir-204, hsa-let-7a-1, hsa-mir-26a-1, hsa-mir-2110, hsa-let-7a-2, hsa-mir-185,
hsa-mir-26a-2, hsa-mir-181a-2, hsa-mir-150, hsa-mir-200c, hsa-mir-106b, hsa-mir-598, hsa-mir-422a, hsa-mir-15a
